GO term: D-methionine transmembrane transport
Species: Escherichia coli K-12
Database: Gene Ontology annotations
Description: The process in which D-methionine is transported across a lipid bilayer, from one side of a membrane to the other.
Identifier: GO:0048473
Parent terms: is a amino acid transmembrane transport; is a methionine transport; is a D-amino acid transport; is a carboxylic acid transmembrane transport
Aspect: biological process
Evidence codes: IBA biological aspect of ancestor; IEA electronic annotation; IMP mutant phenotype

Genes annotated directly (4):
- metQ (L-methionine/D-methionine ABC transporter membrane anchored binding protein): involved in, IMP PMID:12218041; IBA
- metI (L-methionine/D-methionine ABC transporter membrane subunit): involved in, IMP PMID:12218041; IBA
- metN (L-methionine/D-methionine ABC transporter ATP binding subunit): involved in, IMP PMID:12218041; IEA; IBA
- nlpA (lipoprotein-28): involved in, IBA
